PMC8575900-41467 2021 26787 MOESM5 ESM.xlsx-STATIN UP-Unnamed 4
Homo sapiens, Enrichr library Rummagene signatures

Study: PMC8575900
Set type: gene sets mined from supplementary tables of open-access papers
Resource: https://rummagene.com/

Labelled up (1891):
APOBEC3D, LONP2, UTP14C, AHNAK2, COL2A1, TIMP1, FCRL3, PLD1, TMEM225, TM2D1, WIPI2, GABRG3, LPAR1, FGF18, CFD, MT1X, DCP1A, CYP19A1, EPS8L3, ALDH2, LRP5, NRP2, ZNG1A, ZHX2, RFFL,
ITGA11, MYOZ3, TRIM14, DNAJC12, AICDA, GALNT7, CHMP1B, MAP3K6, RGS10, NXT2, PAIP2, CDKL3, CLDND2, CLDN15, SRSF8, SEMA5B, GTPBP2, PAPSS2, TSC22D1, TFRC, GPRC5C, MYO1A, TRIM7, SALL2, YIPF2,
KCNJ5, IRS4, SOAT2, ACSS2, ZDHHC11B, DPT, C2CD5, NOL6, UTP14A, CPEB2, GPR158, IGFBP1, CHRD, CAMK2A, CETN2, CLCN6, LIF, PINK1, TAF1, SMOC1, GSAP, PRDM2, TSPYL2, TBC1D22B, LMBR1L,
PIGP, BTG1, NMUR1, KLF9, CD7, ALDH4A1, GCNT3, PRSS1, KDM4F, TRPM3, STPG2, ABCD4, VASH1, MST1L, ATG2B, GPATCH2, ZBTB6, DCN, WDR1, HYPK, RFX5, NAV1, FAM162A, EVA1B, PRKAR1A,
RASD1, DNASE1L2, B4GALNT3, RALGDS, HEMK2, MPO, CST9, FST, PLEKHA1, ESCO1, CYP26B1, OCEL1, DPYSL4, SLC6A19, ARL11, ZNG1C, MALL, FAM24B, KLF4, FETUB, G6PD, TUBG2, ZC3HAV1, KDSR, ATP9A,
NICN1, TECTB, MAGEB2, ATG2A, WNK2, ARSB, RHOB, APOC1, LPAR2, APOBEC3H, MEDAG, RREB1, IL19, ASB13, ATP10A, HPGD, IFNA5, TMEM176B, ZNG1F, ITIH1, SULT1A1, NRL, DUSP1, PPP2R5A, ASB4,
CD40, CR1L, CCDC12, PXDC1, PSG1, RGS16, NYNRIN, FEZ1, NFE2L1, ATXN7, TNFRSF10B, RHOV, RASGRP2, OR4D2, AGR2, LRRC75B, HTRA3, SIGIRR, CRBN, PHAF1, SNU13, RPL22, CEP104, CKB, HLF,
COPS7A, FDPS, DCAF4L1, BCKDHA, SLC25A42, MUS81, TYMP, CLMN, MARVELD2, JPH3, CYB5D2, KLK11, PNRC1, PSG7, HIC2, ABCC3, LAMA1, WNT10A, SLC22A10, TRARG1, SPAG4, RAB40B, LRRC37A3, DISP2, HAPLN4,
CRAT, ABCC6, RASGEF1A, MAPK7, C1QTNF3, HAS3, APOA5, PPARA, ABTB1, CCDC28A, SHANK2, NBEA, DTNA, ULK1, DHFR2, ACTR1B, FAM24A, LAMTOR2, STX11, KCTD4, HNF4G, CEACAM7, KIDINS220, ARB2A, TMEM45B,
PTPRH, HAGHL, WWTR1, GMDS, KRT19, PLCB1, BIRC3, RNF7, SDF4, SLC17A4, RNF170, CERT1, WNK4, TBCB, REEP1, DNAJA4, MIF4GD, SREBF2, BLOC1S3, CAPZA1, GPT, CA12, STAP2, SLC16A3, TAF1L,
GABBR2, ADGRD1, FERMT1, NINJ2, RAB29, SPATA6L, RHBDD1, TCEA2, DCTN2, PLAC8, TMEM52, PEX5L, MEF2A, QRFPR, SYNE4, RMDN1, MXD1, INSRR, AKR1B10, HOXD1, TMEM63C, PFKFB4, EPO, HSD3B7, CAPNS1,
CAMK1G, HPS6, SLC38A2, FGGY, RABGAP1L, PHF14, HPN, AVPI1, PALM, RETSAT, PDLIM4, KCNF1, TPK1, ZNF99, CHD2, ASPHD1, IFNA4, SQLE, DMPK, PARP10, KRT15, DIO2, PIEZO2, SLC17A9, SRI,
TSPAN14, IMMP2L, SLC22A23, MOSPD2, ZNF729, KLF13, FHDC1, SLC12A7, PEX11G, MBOAT7, SCYL3, AKR1C4, CIDEC, ARHGAP27, ASPRV1, STARD4, YPEL2, NFYA, HKDC1, TMEM53, CPQ, KAT6B, AP1AR, TRAPPC14, SLC9D1,
COL27A1, GH1, AVP, NT5E, B4GALT4, THADA, COPB1, ZNF148, RASSF6, IVNS1ABP, USP54, TMEM132A, FAM20C, DMBT1, THSD4, DOCK8, SC5D, LEFTY1, PIK3IP1, GGT7, RASL10A, DYNC1I1, ANKS4B, C1RL, CDC42EP2,
RTL8C, CEACAM1, ATG16L2, TP53INP2, ZNF462, COA5, PIP4K2C, CD3D, AFF2, CDK18, GBP3, SPATA2L, ZNF575, HIGD2A, GJB1, AUH, GLUL, BTBD2, SUSD2, GALK1, HSD17B11, NEB, PLXNA2, SERHL2, ATP2B4,
COL28A1, LBP, AMDHD1, LHX4, ZFP28, USP21, LRRC37A2, ACADS, SLC39A5, PGPEP1, PDHB, PHLDB1, PMM1, GLT8D2, MUC3B, DHFR, TRIM15, PPP1R3E, STX7, ATOSA, NLGN2, LRRC8E, CYP4F12, LENG1, TNFSF10,
TRIM31, HCST, ZNF358, LOX, MYH4, ACKR3, SLC51A, MAGEB1, PNPLA3, APOBEC3B, IFNA16, CST9L, ENSA, EFHC1, STARD10, PLSCR4, TECPR1, SLC5A5, RAB11FIP1, TAF10, P2RX4, PGF, SPTLC2, SERPINB11, DNAJC19,
ATG9A, SLC25A27, OXSM, TC2N, NDRG2, PSG3, ANKRD27, PRDX5, KBTBD3, DPYSL3, ACSM2B, ARHGEF2, DEPP1, QSOX1, ACAT2, CHRNB2, CIDEB, ARRB1, CLEC4D, APOBEC3F, CHD7, SESN2, SAT1, GGPS1, CALM1,
ARHGEF12, ASGR1, ETFRF1, PDK2, GSG1, MMP15, RALGAPA1, ACSL5, MAN1A2, HRK, IFT43, PIGM, PFKL, GAL3ST1, HMCN2, CDKN2A, CYP3A5, CHIC1, TPGS2, CARD10, LDLR, MTUS1, FARP2, ATP6V0C, SYT11,
PLB1, ST6GALNAC6, ACSL6, ANXA13, NLRP1, FAM13A, WDR59, FBXL15, CNTNAP4, CD300LB, KANK4, ISG20, RNASE11, ZNF208, MICALL2, ENTPD2, IFNA1, TIRAP, TFEB, KCNJ12, EPCAM, IGFBP6, AIFM1, PRR29, ELL,
NPC1L1, APOE, LTBR, IFNA17, SPIRE1, LIPA, PDPK1, SEMA3G, IFT20, ENTPD5, AKAP3, SULT1A2, PPARD, EPS8L1, CKLF, AGBL2, CYBA, CDC50B, EMP3, AIFM3, TBC1D25, WDR37, LGALS2, TNFRSF10C, NAPRT,
SAP18, IFNA10, GHDC, CRADD, TRPM4, OR2C1, PPP1R15A, FGF8, UBN2, FOSL2, GNPTAB, KLC4, AKR1B15, FGB, UROD, LINGO2, FOXD1, TMEM88, RIOK3, POLD4, SPIB, FRMD4A, EPS15, ADGRL4, BORCS5,
PSG9, ERLEC1, NLK, SPRY4, NFKBID, CD9, ZBTB21, GALNT5, KCNH8, TMEM178A, NAGPA, RBMS1, SLC23A2, ZNRF1, RPL28, PRKDC, CEACAM5, BRINP2, ACSS1, CTSO, TAS2R4, AKR1C2, RABAC1, FTCD, TM4SF1,
CNTROB, RAB37, E4F1, NEK6, IGF2R, MFSD1, NEDD9, TADA3, LRRC37B, COL6A1, PNPLA8, PSG8, SIRPD, TREM2, SLC7A13, XDH, MST1R, KCNG1, SPOCK2, CD6, FSD1L, DCTN6, CLN8, SLC38A9, CACNB4,
CYSLTR1, CLIC5, CYP2D6, ADCY5, HBP1, INF2, FUCA1, ANKRD37, RETREG1, GJA5, MAFG, CYP4F2, URI1, VILL, ZC3H6, CEACAM6, NOS1, ASGR2, PLEKHG2, CRISPLD2, APLN, TSC22D3, GLE1, UGT2B17, TSLP,
TESC, PRKAG2, GPAT4, MAGEB4, MMP11, UGT2B11, TOB1, MNT, LAMTOR5, CDKN2B, SH3BP5L, TMEM106A, EBPL, COL12A1, DNPH1, SRSF11, DUSP10, LNX1, CDKN1A, TSHZ3, RRP12, ELAPOR2, DOCK6, TPP1, SPACA9,
FYN, GHSR, IFNA6, ST3GAL2, PYM1, BCAN, WIPI1, TSPAN31, TM7SF2, SDK2, PAX3, STX8, ZBTB5, PARVB, CDHR2, FAM174B, TGM2, MSL1, STON2, KCNRG, ZFHX3, CAPN12, SATB1, GBP1, HIGD2B,
MAN1C1, GDPD5, SAMD10, TCAF2C, GGT2P, PRUNE2, MAPK3, CLCN3, SLC24A1, ACSL3, NGFR, USP43, IHH, KDM4B, RTL8B, GNPTG, HOXA6, PRPH2, ZBTB46, GOT1, TMEM127, EFCAB3, PTGIS, MED15, RAB40AL,
TMEM140, B3GNT7, NDRG1, BTG2, FAM3A, LRRC18, TPCN1, SERGEF, OBP2B, KDELR3, JMY, ZG16, LASP1, IFNA13, RHOA, CCDC18, IGSF1, RECK, NKX3-2, GLRX, CPN1, NOP53, ULK4, LRRN2, LCOR,
FABP1, UFC1, ELOVL1, DYNLT5, SLCO2B1, DUSP8, GNG4, NOS3, HEATR5B, C2, AGXT, SPON2, KLHL22, THBS3, GRID1, WDTC1, N4BP2L2, KLHL9, SMURF1, PPP1R3B, RNF215, HMGCS2, RNF181, DHCR7, ERBB3,
GRIA2, FTH1P19, SERPINB6, HRH4, CYSTM1, ZFP90, SCN4B, PRND, ARHGAP26, NATD1, KLHL28, OAS1, SYT7, ZNF235, CHST3, PDGFA, ITGA8, LGALS3, APOM, PGAP1, SOHLH1, HECW1, SNUPN, LMLN, EPB41L4B,
CBLB, AHSG, EHD2, PKLR, CYP3A43, BAIAP2L1, MARVELD1, NR1H3, UBASH3B, BTD, SCNN1A, PARM1, TSPAN8, EPG5, ZMYM6, GPR157, JUN, GRK5, MMP16, PIGZ, ANG, PDIA5, ATRN, TJP3, PGLYRP2,
CDK5RAP3, GOLM1, SULT1A4, PPM1H, KLF5, TMC5, CCDC124, ADAM15, RHCG, CYSLTR2, FER, YIF1B, NAT14, DCAF4, FAM114A1, SHFL, AKR1A1, N4BP2L1, PCOLCE, SYNGR3, PEX6, CLPP, HDDC3, NEXMIF, RNF39,
COMT, PDLIM2, PGC, APOL6, GGACT, HSF5, ATP13A2, CZIB, ZNF428, RCAN3, PDPK2P, TRIB1, DRD2, MYH3, RPS6KA2, FAM107A, ATP6V1G1, DELE1, NR2F2, CARD14, CSF3R, FANCC, CNTN1, SPAG7, HSPB1,
PMP2, ACE, MGAT4A, TCF21, KIF1B, DUSP6, TTC39B, COX6A1, MKNK2, APOC3, SLC2A13, REEP6, CLIC1, HMOX2, PLA2G12B, SYT1, PEX19, CIB1, SLC39A13, PEX11A, PPP1R36, PSG6, SERPING1, GGTLC2, SERPINE1,
CTNND1, TRADD, ARHGAP25, TNFRSF14, CEACAM19, CYP2A7, SPIDR, FIS1, KLHL24, MTTP, FAM219B, ABCC5, CA8, PDCD4, AK5, PAOX, KCNA2, ZSWIM5, TIMM10B, PDCD10, SELENOS, PLEKHG6, PNPO, DNAJC17, RGCC,
MTHFR, RTL8A, PCYOX1L, TSPAN3, ENPP4, OXLD1, DDAH1, LCAT, RNF19A, ADM, SACK1C, ATP2B2, F12, GOLGA3, FAM151A, CDS1, ACOX2, IFNA8, CPLX1, BOK, ARL8A, OSBPL7, INPP5D, FCRLB, FOXP3,
GSTA2, CST9LP1, TXNIP, MASP2, PPID, FBXL20, GABARAPL2, COL3A1, TEF, TIMM13, BRSK2, SCAMP2, DMP1, TMEM129, CALCOCO1, CALM3, TFCP2L1, HDAC6, ZNG1E, EPPK1, RHO, CREBRF, S100A9, ARHGEF5, TIMP3,
USP44, ARHGEF16, ALDH6A1, GRM2, CXCR4, SULT1C2, SLC17A5, BAG6, PLEKHO2, ACAT1, THRB, CFAP91, ACOX1, VPS13B, SH3TC1, CYTH2, SIRPA, LPIN1, CHMP2A, RPL13A, FBXO17, GLOD5, KCTD19, AKR1C3, MYO15B,
SPTSSA, TMEM50A, BNIP3L, TNFRSF10A, HMGCR, GFI1B, MZF1, CES1, KHNYN, KIFAP3, WDR45, TFR2, DUSP16, MAST1, ABHD15, FCRL5, GBP2, MNDA, RARA, IP6K2, OBP2A, EPS8L2, F11R, F2RL2, TST,
DUSP4, SCD, SLC35B4, MYLK, CPXM1, CYP2D7, MYORG, PLN, GOLGB1, LEPR, PERP, PRSS3P2, AGPAT2, SLCO3A1, OAT, DUOX2, UXT, CLSTN3, TSPAN12, USP27X, FAXDC2, SFI1, OR3A1, MROH2B, CELSR3,
ZCCHC13, AKR1C1, ZNF703, PTCH1, PPAT, CISH, ZKSCAN1, PCYT1B, HLA-DMA, CSH1, TSEN34, SV2B, ZNF423, ACTA1, GPR26, ATP6V0D2, AP1G2, POLR2H, TTLL3, PAPPA, TMEM176A, IFNA7, CCDC183, SIRT5, OR51B4,
CYTH1, SLC22A9, ARHGEF10L, SCP2, CFAP157, SPIRE2, CRYL1, GPR176, TLR2, ZCWPW1, ALDOC, CLDN4, LRRC28, SDR39U1, SNTB2, ADSS1, ADK, POR, CLDND1, CMBL, SLC6A8, SELENOI, TTC32, VAT1, CAPG,
PDZD2, MXD4, CR1, LYG1, ELL3, WFIKKN2, SLCO1B1, SCRN2, SERPINC1, RDX, PYHIN1, MMAA, SYDE1, ST7L, DHRS11, MGLL, SLC8A3, NR0B2, GALNT16, MUC13, ERBB2, RAB40A, FCGR2C, KCNS2, MMAB,
LSP1, TBC1D30, RBBP9, SIMC1, CATSPER3, RHOC, TRAK1, ARHGEF9, TMEM59, CACFD1, SREK1IP1, SCUBE3, ABCG2, H3-3A, LRRC37A, FAM221B, MICOS13, INO80D, INO80B, TCF25, BCL2L13, NIPSNAP3A, SORBS1, CLDN18, TBX10,
NUDT17, RGP1, LIPG, TMEM256, SLC6A15, ALDH1L1, ARPP21, CCDC198, CDS2, HEXA, UNC80, AQP3, SPATA17, RNF114, TMBIM4, RPGRIP1, PEX16, TBX3, SLC22A25, TRAPPC6A, SEMA4B, GCGR, COL20A1, SORL1, DNHD1,
GRN, ORAI2, COBL, ASL, COL9A2, CREB3L3, ANTXR2, PRSS2, ICAM4, CYP4F11, SLC66A2, ACKR5, TMEM87A, SGK2, AP1S1, AIP, RNASE4, BIN1, FMO5, ZDHHC1, LCT, ERLIN2, GFPT1, JPH4, TRIP10,
EBP, UNC13B, GAD2, TMEM144, DAB2, ATP1B1, TM9SF3, TXK, PARP6, KRTAP4-11, ZNF91, GGA3, TFPI, PPFIBP2, SMPDL3B, MAP6, ETHE1, RNF187, TGFB2, ADHFE1, GTF2B, RBM39, SEMA4F, SAMD9L, ACY3,
SARDH, SLC6A4, SPTBN4, OR3A3, VPS13A, MED23, PBXIP1, MKS1, ARG1, SMDT1, P2RX5, NKAIN4, SERHL, KRT75, GCH1, ETV4, PCK2, TGDS, HR, SFN, ITIH3, KRTAP17-1, LTBP4, DNAH1, PGM2L1,
SYT17, ALDH9A1, SLC16A10, MARVELD3, VWA5B1, PFKM, BSG, MUC15, PCSK1N, GUCY2C, ZDHHC11, EIF1, ACVR1C, DENND5B, DTD1, RFX1, AGO4, VWA5B2, ITIH4, PIGV, KCTD6, RNF13, IL22, TXN2, HILPDA,
TMEM9B, NR4A2, NCOA4, ITFG1, MGST3, CTSE, CLDN10, PECAM1, HADHA, TUBA1A, CYP2A13, FAM234B, FKBP10, OFD1, RASIP1, SBF2, ZNG1B, LRRC74A, HGSNAT, FDX1, NIPAL3, CFAP263, BCL2L14, RNASEH2B, DLK1,
PRSS21, TRIM47, ZFP36, PCSK6, IGBP1, SFXN3, TXNDC8, ECM1, IFNA2, ZSWIM8, LFNG, SP110, LYZ, RPS6KA5, PCNX2, CDKN2D, RAB6B, GSTA3, KLF2, P4HTM, RETREG2, EHBP1L1, GALM, EGLN2, KIF16B,
CFAP74, PLXDC1, YLPM1, PSMG1, NCKIPSD, LY6G5C, RIOK2, DEPTOR, LSS, PPP1R16A, COQ8A, APOBEC3G, MIGA1, LTO1, CGN, TCAF2, MOBP, RNF139, PIGF, CDH9, DRAXIN, ARL4D, ESPN, MRTFA, NOX1,
RAE1, PIP5K1A, TRAF3IP2, EIF3K, GH2, SLC17A7, MCF2L, ING4, GNAZ, NAT2, CES1P1, VTI1A, MFSD6, NACAD, WFDC9, CPD, TMEM94, OTUB2, FCGR2B, TSG101, PHYKPL, MACROD1, TEX47, GOLGA2, WASHC3,
ZFYVE28, TRIOBP, SLCO1B7, CA5A, GSTA1, RAB40C, EIF4B, HPCAL1, ANKRD9, CACNA2D4, PLAAT3, MOAP1, SUOX, KCNE3, SERPINB1, MAPRE2, ZNF830, DYNLT1, PLG, INSIG1, GARIN5A, LETM1, SLC2A12, CXCL14, BBS12,
MXI1, NIT1, IFT88, PRR15L, ZNF513, LAD1, KDM4D, EGR1, KIAA0319L, TACSTD2, SLC44A1, FBXO7, LDOC1, ZFPL1, TACC1, CPT1A, FMO2, BIRC7, U2AF1L4, JUND, GDNF, A1BG, IFT27, DNAAF1, ERMARD,
PRKCD, SERINC3, APBB3, LPCAT4, GLUD2, ACLY, CYB561, ERLIN1, MAN2C1, RICTOR, TRIM67, CC2D2A, NRBP2, HAGH, ERRFI1, SLC46A1, SLCO1B3, NPVF, XCL1, NIPSNAP1, MAP4, EREG, ARL10, FUT2, THNSL1,
TMEM229B, MICAL1, SLC17A3, CNGA4, ERBB4, SLC7A2, SYF2, RIN1, KIF5C, FN1, YPEL3, MASP1, CLDN12, SHE, FBXO2, FKBP15, MMUT, SEMA4G, CHCHD10, ZNF688, OR5J2, ABHD16A, FBXW4, S100A6, IFNA21,
DHRS1, ORAI3, MYO9A, ABHD6, YIF1A, ATXN3, SCCPDH, PAQR8, MT2A, TMEM8B, KLF11, FLVCR1, GSC, SHISA5, MYO18A, IL7R, TMEM150A, HECTD2, VCAN, MEP1A, TFF1, CD72, SHOX2, DNM3, LMTK3,
TNFRSF25, HAPLN3, ADGRG6, KLK12, VAMP8, PDE4C, DCAF4L2, CD38, MTMR11, RHOU, GGTLC3, HNF4A, FLT1, NIPSNAP3B, SEPSECS, TMBIM6, MBP, RBKS, GBE1, KLF6, FRMD3, APBA2, TTC23, PPP1R3C, DISP1,
DIP2C, UBE2L6, DOK1, GNE, TMEM43, SERTAD4, FKBP1B, RIMS1, ATOSB, MYO10, IRS2, APOA1, PROZ, TESK1, MRPL16, XCL2, CRLS1, VAV2, IRF2BPL, RGS7, TOLLIP, TCIRG1, MTSS1, NADSYN1, OPN1SW,
GABRA5, SLC35D2, UQCR10, RALGPS2, PLEKHM1, S100A11, NSG1, GGT3P, ZIC2, RAB4B, CFDP1, TFE3, CDC42EP5, SCTR, SLC2A8, GLS, KAZALD1, ETS2, TMEM219, TCEAL8, NOSTRIN, KALRN, SPOCD1, SMG9, TVP23A,
RBM24, FHIP1B, RDH10, CAMK2B, NQO1, TMEM44, RGS20, CYP27B1, CRYM, SLC75A1, SHH, AGT, DTNB, PARP12, PIGO, PRSS3, AHNAK, GALE, ZFYVE1, CLYBL, UGT2B4, TERF2, PPP1R14A, VPS28, SLC10A1,
SORCS2, PYCARD, AGFG2, TRIM29, TP53TG5, APLP2, SH3GLB1, SOFU1, AGTR1, SFT2D1, FBXO32, DCAF8, TIPE2, ACSM2A, SHD, FCGR2A, WNT6, CALML4, JRK, NOXRED1, CTDSP1, CCS, TAL1, ESR1, DTWD1,
RAB30, USH1C, NME3, HIP1R, TUBAL3, TANC1, INPP1, EIF4A2, CNTN5, RUNX1T1, SVIP, NR1I2, PCSK9, NECAB3, LAMA4, KDM4E, CCDC146, GSTA5, RBP2, SLITRK6, PLSCR3, SEC31B, ERG28, TTC9, NSDHL,
LTBP2, MAP2K6, FTHL17, PBX1, SLC15A1, EIF3F, PRR13, EHD1, EEF1A1P5, MVK, NR0B1, DBT, LGALSL, TUT7, POLR3A, ECHDC2, STBD1, CCDC89, ADAMTS6, PTPRT, ORMDL3, OPTN, CRTAP, ICA1, GDA,
TNNC2, HMGCL, H3-5, SOX17, RNF103, ANPEP, STAT6, SLC6A12, TRIM66, PLCXD1, KLHDC8B, NPW, MST1, HES6, ZBTB42, SCN10A, ACSM3, SLC43A2, MPZL3, DGKA, GGT1, MAF, C1QTNF6, SEZ6L2, CNBD1,
DHRSX, CLXN, VEGFA, OLFM2, GGTLC1, ZNF641, HAL, YWHAH, NAGS, TRIQK, ZNF189, PIK3C3, GABRG1, GPX2, PRODH, CCDC38, MAP1B, FDFT1, TK2, PRR15, PAK1, DYNC1I2, PPP1R3A, NBAS, DUSP18,
NPC1, LMBRD1, EPHA3, ETFBKMT, FBXL14, SPSB3, FGG, PAG1, FGF19, SHROOM1, GSTK1, TTC28, CCNG2, GOSR1, MSRB2, DOCK10, CD63, MXRA7, SERPIND1, CIITA, ATE1, ADGRG1, PPFIA3, BPHL, WDR48,
CCNDBP1, DDIT4, GALNT14, FEZF2, PTPRS, SOX13, SIDT2, DDA1, ZNHIT3, RBM33, ARHGEF4, CSHL1, ZNF800, SLC13A5, SNORC, RNLS, IGBP1C, GARNL3, YBEY, NAT1, YPEL5, SEMA4C, TM6SF2, KRT1, ABCB4,
NSD3, KMT5B, ISOC2, CST8, KRT81, SERPINF1, ASB12, CAMLG, CYP2A6, TAOK2, CSH2, DGKH, BHLHE40, PTGR1, HDAC5, B4GALT1, ETFDH, UGT2B10, PILRB, IL23R, PRAP1, CCR2, MRPS25, FASN, DLK2,
DRAM1, TMEM186, GLUD1, WBP2, SIAE, CREB5, SMG6, DNAJC21, NNMT, CLEC4G, GALT, COX14, TDRD6, SNED1, PPARG, SLC39A8, CHD5, PDGFB, ATF3, KAT6A, TNFRSF1A, LMNA, FUT2BP, HCN3, NPTX2,
GATD3, SLC39A11, GALK2, UGT2B15, CLCN4, DGKE, ZNF414, IKZF2, ITFG2, HDAC11, S100A13, ZNF107, SEMA6D, GPD1, ADAM20, CRTC1, GDF15, ELF3, PTGDR2, CFAP206, ZCCHC24, TEP1, EXOC3, OR1C1, LRP10,
UGT2B7, DVL3, PDHA2, SULT1A3, PDE6C, IFNA14, CD247, ADAMTSL3, RFLNB, GSTM3, CALML5, CIB3, POLR1H, UGT2B28, HSD17B7, CLCN5, LRP8, TCTA, OBSL1, TBC1D17, BACE1, SH2D1A, KCNJ18, MPND, MAGED2,
DDI2, BPIFB6, CLRN3, PMEPA1, CLIP2, RBM47, PEAK1, DRC7, ANXA6, ADCYAP1R1, SHC2, NAT9, PSG4, TNNT1, ACY1, MOGAT2, TSGA10, SHLD2, DNAJB13, MYL4, KDM3A, ADCY1, MUC3A, SCN1B, CPLX2,
EIF2AK1, MEGF8, DMD, TMEM14A, GP2, FOXL1, LZTR1, MELTF, EPHA8, ADAMTS9, F5, G6PC1, EEF1A1, STX12, TNFRSF10D, TMEM220
